Organism: Mus musculus
Source: Enrichr library Allen Brain Atlas
Set type: genes expressed above or below the brain average in a brain structure
Resource: http://www.brain-map.org/

Up-regulated or higher (301):
Tmem128 Mrpl27 Unc5d Prss21 Cops8 Reep3 Ucn3 Pias4 Tomm6 Slc31a2 Wfs1 ZNF502 Cbx5 Chl1 Alkbh2 Coq8b Oma1 Il1f10 Gps2 Acvr2a Zscan21 Pigm Cpa3 Nudt7 Mboat7
Rasal1 Riok3 Trmt6 Stac2 Psme1 Eif4enif1 Mtss2 Casz1 Kcnk13 Tmie N4bp2 Ngb Dsg1a Lmo7 Crb1 Cspg4 Scg2 Scn5a Mrm2 Cmbl Negr1 Pak3 Mbtd1 Slc16a14 Runx1t1
Myh4 Hspa1l Ccdc137 Gtf2f2 Tecta Hook3 Col25a1 Gngt2 Fem1b Trhr Rnf183 Slc43a1 Camk2d Chmp4c Xpnpep2 Kdm4b C11ORF65 Sypl2 Lilra5 Sesn3 Ap2m1 Usp36 KIAA2022 Vps16 Dkk1
Meltf Btc Rps19 Nr2e1 Tacr1 Alx3 P2ry12 Cdkn2c Aurkc Nme3 Slc18a1 Vil1 Mesd Ccin Tmem64 Rag1 Wnt5a Mstn Six1 Mael Fli1 Smc5 Dhcr7 Ddx39b Ermap
Spink1 Rab9b Hap1 Rnpepl1 Tox3 Slc52a2 Fign Taf5l Npas4 Rcl1 Tekt3 Zfp507 Pnck Lrrc25 Pde6a Rpl21 Foxo1 Pcdha4 Nr2f1 Esyt3 Mov10 Trib2 Grik1 Klk5 Cdrt4
Mical2 Rspo3 Gnpat Stat5b C10ORF35 Sfswap Spem1 Eif2b2 Aldh18a1 Glra2 Esr2 Otop3 Ssr3 Rad54l SLC22A24 Adamts13 Marcksl1 Il25 Arhgef16 Aldh6a1 Tmem215 Trim26 Tmem82 Adcy6 Arr3
Tmem39b Cd163 Zbtb7c Crisp2 Lyzl6 Exosc5 Hinfp Npy2r Lime1 Foxj3 Pbld1 Thbs3 Prr12 Smpd4 Rab27a Pglyrp3 Ift27 C2cd2l Tmlhe Cpne2 Cartpt Ilkap Hnf1b Wnt1 Deup1
Mrgprx2 Akap3 Tfr2 Ak2 Nup43 Slpi Fhl1 Rcn1 Get4 Slc13a5 Amigo3 Meaf6 Cnfn Zfp609 Cda Rbm6 Pip5k1b Pnmt Gpr85 Gpr101 Inmt Tlx1 Ccdc42 Kcne4 Plagl1
Wfikkn2 Ccnb1 Cuzd1 Pcdh18 Pnoc Ucp2 Kcnv2 Sdk1 Piwil1 Commd5 Il17d Lgals12 Ino80 Cckar Ankmy2 Nup160 Pex5 Lsamp Ift56 Ets2 Adcy5 Ecel1 Ror2 Ilf2 Klhl5
Eefsec Tmem9 N4bp1 Acot8 Prr15l Casr Kctd4 Spint1 Dicer1 Crim1 Lman2l Tnfrsf12a Dner Mc4r Aldh3b1 Rfx3 Slc25a43 Esr1 Kprp Magel2 Aurkb Adcy4 Atp2b4 Mylpf Tmc4
Adamts16 Slc22a13 Cdh16 Sgk2 Hes5 Tert Gstz1 Ccl24 Prkg1 Gdpd2 Gabrb1 Lypd1 Zswim1 Wtip Il2rg Pnlip Ar Adgre5 Gnaz Egln2 Zfp524 Plekha1 Grhl1 Mybpc3 Erlin1
Necab2 Rfx1 Bdh2 Met Mrps5 Cdh4 Slc34a2 Terf2ip Myh11 F8 Xpo7 Plxnc1 Cblc C4ORF26 Fbxo10 Glra3 Smoc1 Nle1 Ears2 Fbxo8 Mfng Vrk2 Zbtb34 Map3k15 Tada1
Nanp

Down-regulated or lower (300):
CCL3L3, Nanos3, Gga3, Foxn4, Zfp1, Ppp1cb, Pptc7, Slc25a37, Ruvbl2, Ccndbp1, C22ORF23, C2ORF44, Map3k8, Bace1, Dhx35, Mmp7, C9orf72, Tonsl, Cldn17, Clec5a, Fbxl17, Ebpl, Osgin2, Kcnj8, Glrx,
Lypla1, Eif5a2, Ano10, Sgo2a, Cdan1, Abcb8, Mul1, Mospd2, Zfhx4, Dao, Kcp, Slc20a1, Cdkl1, ZNF707, Fut4, Lpcat1, Snrnp35, Itgb1bp1, Mid1, Kat5, Srd5a3, Cxcl3, Kdm5d, Zfp628, Lmf1,
Wwp1, LOC728637, Sp2, Cd3g, Asb13, Fth1, Sowahb, Adamtsl3, Abcb9, Sdcbp, Hecw2, Mrpl47, Tbx3, Clvs1, Cdk2ap2, Stox1, Ccdc18, Prr18, Ube2d3, Cerk, Eogt, Ankrd34b, Mkrn3, Eif1b, Gatad2a,
Adam11, Cpm, Daxx, Zfp30, Plcl1, Rtn4ip1, Urod, Odam, Kifc3, TNFRSF10A, Bin3, Psmb9, Klhl9, Auh, Ugcg, Pm20d1, Vegfb, Inhbb, Cox7b, ZNF266, Cst8, Aste1, Snx19, Stxbp3, LOC101929469,
Gpr158, Mettl5, Ndufc1, St8sia1, LOC100506944, Tnfsf14, Mettl1, Or52b4, Gata3, Ndufb5, Nploc4, Rhoa, Fryl, Snrpd3, Grem1, Itfg2, Suclg1, Nudt19, Llgl1, Myb, Dedd2, Tsga10, G6pdx, Chfr, Aqp9,
C17ORF89, Mbd2, Gimap4, Stk38l, Psma5, Gpr180, Fn3k, Nfatc2, Erc1, Gpr179, Ndufaf2, Tsc22d3, Gtpbp8, ERVFRD-1, Ehmt1, Lsg1, Ripk2, Asap1, Stx6, C1ql4, Pom121l2, Gpbp1l1, Mrpl34, Smarcd2, Sema7a,
Wnt8b, Ube3c, Dand5, Lrrc8c, Grm6, Nus1, Slc36a1, Slc2a8, Tubgcp6, Tbc1d10c, C16ORF13, Hdhd3, ZNF519, Rabgap1, Fnip2, Snx6, Ddit3, Umodl1, Arhgef15, Scand1, C5ORF63, C2ORF43, Msh5, Rnf103, Phlpp1,
Prkra, Veph1, Ociad1, Coro6, Sfn, Tymp, Pex13, Phb1, Tcirg1, Gatad1, Psen2, Slc61a1, Dexi, Pdcl3, Marchf11, Lamtor2, Bicd1, Phkg2, Rab39b, Paqr8, Utp3, Bcar1, Best1, Cdk5, B3gat3,
Actl6a, KIAA1751, Ufsp2, Scgn, Vps36, Sec24a, Tmem126b, Wfikkn1, Suox, Etfdh, Il15ra, Ralb, Fastkd2, Med18, Osbpl1a, Ltc4s, Trp53i13, C15ORF27, LOC102723899, Idua, Mipol1, Zfp354b, Lsm10, Acss2, Fam185a,
Zbtb40, Cpne1, Stip1, Letm2, Gys1, Iars2, Cdr2l, Kif13a, Larp4, Endou, Septin2, Chst4, Pde8a, Jrkl, Lypd4, CYHR1, Kcnj11, Cacng7, Asb5, Pnliprp1, Fsip2, Dnaaf10, Nfe2l3, Acp6, Zdhhc16,
ZNF804B, Spef1, Fam53c, Inpp5j, Dnmt3a, Tektl1, Ros1, Thnsl2, Snn, Scn4b, Eml3, Paqr5, Mxd1, Zbtb4, Tspan11, C9ORF131, Cntnap1, Gbf1, Pde12, Ints12, Cdhr3, Slc25a39, Phf7, Hexim2, Nrbp1,
Chchd1, Pstk, Ctrc, Skic3, Gnb3, Fam78b, Cish, Cdc25b, Adipor2, C8ORF76, Fgf18, Chtf18, Bach2, Ogfod2, Msh6, Carmil1, Ccnl1, Naaladl1, Raf1, Tbcd, Wnt6, Cep164, Slc39a14, Xrra1, Nme5

Set: hypothalamic amygdala
